Amino Acid conjugation
Homo sapiens, Harmonizome dataset Reactome Pathways 2014

Link: http://www.reactome.org/PathwayBrowser/#/R-HSA-156587
Set type: pathway

Genes (8):
ACSM5, ACSM1, GLYAT, ACSM2B, GLYATL1, ACSM4, GLYATL2, ACSM2A
